Organism: Homo sapiens
Source: KEA3, KinomeScan library
Content: kinases bound by a drug in KINOMEscan assays

Kinases bound (3):
ABL2, ABL1, DDR1

Set: Imatinib
